Organism: Homo sapiens
Source: Gene Ontology annotations
Aspect: biological process
Evidence codes: IBA biological aspect of ancestor; IDA direct assay; IEA electronic annotation; IMP mutant phenotype; ISS sequence or structural similarity

Genes annotated directly (8):
- ANAPC15 (anaphase promoting complex subunit 15): involved in, IMP PMID:21926987; IEA; IBA
- CCNB1 (cyclin B1): involved in, IMP PMID:18195732
- CDK5RAP2 (CDK5 regulatory subunit associated protein 2): involved in, IDA PMID:19282672; IBA
- DUSP1 (dual specificity phosphatase 1): involved in, ISS (has input UniProtKB:P26696)
- KNL1 (kinetochore scaffold 1): involved in, IMP PMID:19893618
- LCMT1 (leucine carboxyl methyltransferase 1): acts upstream of or within, IMP PMID:17724024 | involved in, IBA
- PRP4K (pre-mRNA processing factor kinase PRP4K): involved in, IDA PMID:17998396
- USP44 (ubiquitin specific peptidase 44): involved in, ISS; IEA

Further genes annotated to more specific terms (25):
AURKB, AURKC, BIRC5, CDCA8, DYNC1H1, DYNC1I1, DYNC1I2, DYNC1LI1, DYNLL1, DYNLL2, DYNLRB1, DYNLRB2, DYNLT1, DYNLT3, GEN1, INCENP, MAD1L1, MAD2L1, MAD2L1BP, NDC80, PRAP1, SKA1, SKA3, TPR, XRCC3

GO term: regulation of mitotic cell cycle spindle assembly checkpoint
Any process that modulates the rate, frequency, or extent of the mitotic cell cycle spindle assembly checkpoint, a cell cycle checkpoint that delays the metaphase/anaphase transition of a mitotic nuclear division until the spindle is correctly assembled and chromosomes are attached to the spindle.
Identifier: GO:0090266
Parent terms: is a regulation of mitotic nuclear division; is a regulation of mitotic sister chromatid separation; is a regulation of mitotic metaphase/anaphase transition; is a regulation of mitotic sister chromatid segregation; is a regulation of mitotic spindle checkpoint
Regulates: regulates mitotic spindle assembly checkpoint signaling
Child terms with annotated genes: positive regulation of mitotic cell cycle spindle assembly checkpoint (21); negative regulation of mitotic spindle assembly checkpoint signaling (5)
